Organism: Homo sapiens
Source: Enrichr library Rare Diseases AutoRIF Gene Lists
Set type: genes associated with a disease
Resource: https://amp.pharm.mssm.edu/geneshot/

Genes (126):
ABI2 ADAMTS4 AIDA AKT3 ARFGEF2 ARX BAD BGN CA1 CA2 CALB2 CCNB1 CDK1 CHD1 CHD2 CIC COIL COL18A1 DAB1 DCHS1 DCN DCX DISC1 DLG4 DLL1
DYNC1H1 EMD EMX2 EN2 EOMES ERMARD ETS1 ETV1 FAT4 FGF8 FKRP FLNA FLNB FMR1 FOS FOXC1 FRY GAL GNAI2 HESX1 HIP1 IGSF1 IKBKG INTS8 ITGA2B
ITGB3 JAK2 KANSL1 KIAA0319 KIAA0319L KIF5C KIT KLHL7 L1CAM LLGL1 MAGI2 MAP1B MARCO MCC MECP2 MKI67 MOB2 MTOR NAPA NAV1 NEDD4 NEDD4L NES NIN NPY
NR4A2 OLIG2 PAFAH1B1 PAX6 PCYT1B PDK3 PHF10 POLE POR PQBP1 PSD PTBP1 PTEN PTER PTPN11 RAB3GAP1 RAF1 RAI1 RAN RBFOX1 RCAN1 RELN RORB SATB2 SCN1A
SHOC2 SMS SOS1 SOX3 SPRED1 SRPX2 SZT2 TBR1 TERF2IP THBS2 TLR4 TMTC3 TP73 TRARG1 TRIO TSC1 TSC2 TUBA1A TUBB2B TUBB3 VLDLR WEE1 WNT1 YWHAE YWHAG
ZFX

Set: X-linked periventricular heterotopia
